vestibulocochlear nerve development (GO:0021562)
Homo sapiens, miEAA, GO Annotations indirect mature

microRNAs (13):
hsa-miR-1291, hsa-miR-30c-1-3p, hsa-miR-30c-2-3p, hsa-miR-3192-5p, hsa-miR-4292, hsa-miR-514b-5p, hsa-miR-6731-5p, hsa-miR-6775-3p, hsa-miR-6788-5p, hsa-miR-6791-5p, hsa-miR-6873-5p, hsa-miR-6878-5p, hsa-miR-8085
